# coelomic epithelium of gonad

Organism: Mus musculus
Source: Alliance of Genome Resources curated wild-type expression
Aspect: anatomical structure

Genes expressed here (8):
- Bgn (biglycan): (TS19, immunohistochemistry) PMID:12122449
- Dcn (decorin): (TS19, immunohistochemistry) PMID:12122449
- Gata4 (GATA binding protein 4): (TS19, immunohistochemistry) PMID:21385577
- Krt8 (keratin 8): (TS19, RNA in situ) PMID:9810706
- Lhx9 (LIM homeobox protein 9): (TS19, RNA in situ) PMID:10706291
- Mki67 (antigen identified by monoclonal antibody Ki 67): (TS19, immunohistochemistry) PMID:19549635
- Sry (sex determining region of Chr Y): (TS19, immunohistochemistry) PMID:19549635
- Wt1 (WT1 transcription factor): (TS19, RNA in situ) PMID:8117616

Identifier: EMAPA:17384
Parent terms: is a coelomic epithelium of reproductive system; part of gonad
